Organism: Homo sapiens
Source: ChEA3 tissue library, all tissues
Content: genes co-expressed with the factor in samples of this tissue

Co-expressed genes (300):
DNA2, DTL, RPL17P40, ZNF721, AEBP2, FERRY3, CTB-2L9.1, R3HCC1L, YWHAZP4, HECA, ZNF286A, ETNK1, RP3-391O22.1, RP11-638L3.4, ZNF85, NUP155, RP11-162G10.1, TASOR, FOXG1, FAM86JP, HNRNPH1, RNF13, UFM1, ZNF146, DENND4A,
PABPC5, ZCCHC10, RP11-390M11.1, GPR22, SMCO3, RP1-138B7.4, TAF1B, ZNF124, CDC7, ZNF518B, PES1P2, ZNF675, EIF4E3, RP11-1017G21.3, GPALPP1, TANK, RNGTT, AL109923.1, AGPAT5, NDUFA9P1, PHLPP1, ELOVL4, OMD, NFIA, SPIN4,
ZNF37BP, MSS51, EED, UCP2, EXOC1, ANKRD39, KLRG1, DCAF16, RP11-490K7.4, CCND2, KIF24, EAF1, RBM26, SRSF10, USP15, RIOK3, STK4, MALT1, CPEB4, CC2D2B, PABPC1P11, LIX1, ARF6, PREPL, BIRC6,
SLC30A7, HUS1, MEGF9, UFSP2, SECISBP2, SMARCAD1, DCLRE1C, TSACC, DAOA, E2F7, MBNL1, ZFX, CLK4, UBE2J1, MKLN1, RO60, ZBTB40, MOB1A, GOLGA4, SRSF12, PIK3CG, ALG9, PPP2R5A, ARL17B, SH3GL1P1,
EBAG9, SLC22A25, CCNC, KCNV1, WDR75, PIP4K2A, HYCC2, POGLUT1, SGPP1, ST8SIA1, MAP3K1, PTPRC, FNIP1, VCPIP1, TMX1, SLC35A5, RASSF2, SMCHD1, DOCK2, STK17B, SPDYE6, ZNF382, SOX11, AGK, SAR1A,
TET2, RAX2, ITCH, MAP3K2, CYTIP, CLEC12A, RP11-296E7.1, CENPQ, LCP1, RNF149, IFNGR1, MTND1P32, MIER1, GNA13, BIRC3, TMEM138, DCUN1D1, XRRA1, ASAP1, EVI2A, CAPZA1, ERCC6L2, CRTAM, TLR1, UBE2B,
SPDYE2B, LYST, IKZF1, GPCPD1, TMEM154, SLC12A6, C8orf44, TAF4B, MDM4, ZNF786, THEMIS, RSL1D1, NBEAP1, POLR3GL, CTD-2301A4.3, PPP2R3C, RESF1, WASHC4, PJA2, B2M, ZNF148, MLKL, PIK3CA, DOCK5, LRRC37BP1,
ATM, IQCF3, WTAP, FGL2, PTBP3, DOCK8, AC002429.5, LYN, WRN, DCUN1D4, RICTOR, HELB, AK3P5, RASGEF1B, GCA, RP11-113D6.10, GEN1, HDAC9, WIPF1, PHIP, MORC3, NIN, SRSF6, ZBTB34, ZBTB25,
N4BP2L2, TGDS, VPS13C, RPA4, TDP1, CBR4, SKA2, SMG1P2, DOCK11, ANKRD44, SMN1, JMY, PAX6, ACRV1, FRYL, BACH1, ZBTB37, BOD1L1, GOSR2, RP1-76C18.1, UBR2, DAPP1, AC013264.1, PTPRE, PAFAH1B2,
CLEC7A, ETFRF1, MMS22L, HAPSTR1, KLK14, JAK3, CLEC4M, ATG5, AOAH, JPH1, TIGD1, PPM1A, METAP2, RIMKLB, FYB1, ZCCHC2, MYSM1, TRMT61B, CREB5, RIT1, SNX20, AQR, CALM2P4, CRLF3, SPDYA,
GPATCH2L, ANKRD10, SRSF3, PIGC, NCKAP1L, TLR8, SAMHD1, CMTM6, PCGF5, ZNF544, KANSL1, JMJD1C, GPR171, CYLD, NR3C1, DOCK10, UBE2F-SCLY, DYNAP, CTSS, STAT4, CXADR, PTEN, RP11-44F14.1, IRAK3, TMEM33,
RAB2B, NLRC4, SPATA1, RP1-261D10.1, HPS5, VMA12, SSH2, CSNK1A1, ASXL2, ELF1, AKAP13, JAK2, RP11-632K20.7, RP2, SORL1, HTN1, ZMYM6, PPP6R3, OSBPL8, BRWD1, BAZ1A, DICER1, NCOA4, CCDC38, LRRK2

Transcription factor: FOXN2 (forkhead box N2)
